GO term: guanyl nucleotide binding
Species: Sus scrofa
Database: Gene Ontology annotations
Description: Binding to a guanyl nucleotide, consisting of guanosine esterified with (ortho)phosphate.
Identifier: GO:0019001
Parent terms: is a purine nucleotide binding
Child terms with annotated genes: guanyl deoxyribonucleotide binding (1); guanyl ribonucleotide binding (341)
Aspect: molecular function
Further genes annotated only to more specific terms: 326
Evidence codes: IEA electronic annotation

Genes annotated directly: enables, IEA (17):
- GNA11 (G protein subunit alpha 11)
- GNA12 (G protein subunit alpha 12)
- GNA13 (G protein subunit alpha 13)
- GNA14 (G protein subunit alpha 14)
- GNA15 (G protein subunit alpha 15)
- GNAI1 (G protein subunit alpha i1)
- GNAI2 (G protein subunit alpha i2)
- GNAI3 (G protein subunit alpha i3)
- GNAL (G protein subunit alpha L)
- GNAO1 (G protein subunit alpha o1)
- GNAQ (G protein subunit alpha q)
- GNAS (GNAS complex locus)
- GNAT1 (G protein subunit alpha transducin 1)
- GNAT2 (G protein subunit alpha transducin 2)
- GNAT3 (G protein subunit alpha transducin 3)
- GNAZ (G protein subunit alpha z)
- RAB5A (RAB5A, member RAS oncogene family)
